Organism: Mus musculus
Source: Enrichr library MGI Mammalian Phenotype 2017
Set type: genes associated with a phenotype

Genes (42):
- Aurka (aurora kinase A)
- Aurkb (aurora kinase B)
- Birc5 (baculoviral IAP repeat-containing 5)
- Brca1 (breast cancer 1, early onset)
- Bub3 (BUB3 mitotic checkpoint protein)
- Cdca8 (cell division cycle associated 8)
- Cdk1 (cyclin dependent kinase 1)
- Cdk5rap2 (CDK5 regulatory subunit associated protein 2)
- Cenpa (centromere protein A)
- Dido1 (death inducer-obliterator 1)
- Dnase1l2 (deoxyribonuclease 1-like 2)
- Epb41l5 (erythrocyte membrane protein band 4.1 like 5)
- Ercc1 (excision repair cross-complementing rodent repair deficiency, complementation group 1)
- Espl1 (extra spindle pole bodies 1, separase)
- Ewsr1 (Ewing sarcoma breakpoint region 1)
- Gadd45a (growth arrest and DNA-damage-inducible 45 alpha)
- Gmcl1 (germ cell-less, spermatogenesis associated 1)
- Gmnn (geminin)
- H3f3b (H3.3 histone B)
- Htt (huntingtin)
- Lats2 (large tumor suppressor 2)
- Lbr (lamin B receptor)
- Lemd3 (LEM domain containing 3)
- Lmna (lamin A)
- Lmnb1 (lamin B1)
- Mcm2 (minichromosome maintenance complex component 2)
- Mcm4 (minichromosome maintenance complex component 4)
- Mcm8 (minichromosome maintenance 8 homologous recombination repair factor)
- Mcm9 (minichromosome maintenance 9 homologous recombination repair factor)
- Mecp2 (methyl CpG binding protein 2)
- Neat1 (nuclear paraspeckle assembly transcript 1 (non-protein coding))
- Pds5b (PDS5 cohesin associated factor B)
- Rbm19 (RNA binding motif protein 19)
- Rmp64 (ribonuclease MRP subunit p64)
- Syne2 (spectrin repeat containing, nuclear envelope 2)
- Tdp2 (tyrosyl-DNA phosphodiesterase 2)
- Tgfbi (transforming growth factor, beta induced)
- Tor1a (torsin family 1, member A (torsin A))
- Tor1aip1 (torsin A interacting protein 1)
- Ttyh1 (tweety family member 1)
- Tyr (tyrosinase)
- Zmpste24 (zinc metallopeptidase, STE24)

Gene set: MP:0003111 abnormal cell nucleus morphology
